Organism: Homo sapiens
Source: Harmonizome dataset Sanger Dependency Map Cancer Cell Line Proteomics
Set type: cell line
Association: gene-cell line associations by differential expression of genes across cell lines
Measurement: protein expression by mass spectrometry

Higher abundance (99):
- AAMDC (adipogenesis associated Mth938 domain containing)
- AAMP (angio associated migratory cell protein)
- ABI2 (abl interactor 2)
- ACAP2 (ArfGAP with coiled-coil, ankyrin repeat and PH domains 2)
- ARHGEF2 (Rho/Rac guanine nucleotide exchange factor 2)
- ASH2L (ASH2 like, histone lysine methyltransferase complex subunit)
- ASRGL1 (asparaginase and isoaspartyl peptidase 1)
- C19orf47 (chromosome 19 open reading frame 47)
- CBX1 (chromobox 1)
- CCP110 (centriolar coiled-coil protein 110)
- CD300E (CD300e molecule)
- CDYL (chromodomain Y like)
- CENPC (centromere protein C)
- CHAMP1 (chromosome alignment maintaining phosphoprotein 1)
- CHMP3 (charged multivesicular body protein 3)
- CNTRL (centriolin)
- COTL1 (coactosin like F-actin binding protein 1)
- CWC15 (CWC15 spliceosome associated protein)
- CXXC1 (CXXC finger protein 1)
- DDAH2 (DDAH family member 2, ADMA-independent)
- DDX55 (DEAD-box helicase 55)
- DIABLO (diablo IAP-binding mitochondrial protein)
- DRAP1 (DR1 associated protein 1)
- DSN1 (DSN1 component of MIS12 kinetochore complex)
- ENO2 (enolase 2)
- EPB41L5 (erythrocyte membrane protein band 4.1 like 5)
- FN3K (fructosamine 3 kinase)
- FOXK2 (forkhead box K2)
- FSD1L (fibronectin type III and SPRY domain containing 1 like)
- GCA (grancalcin)
- GNL1 (G protein nucleolar 1)
- HAGH (hydroxyacylglutathione hydrolase)
- HIRIP3 (HIRA interacting protein 3)
- HMGB3 (high mobility group box 3)
- HNRNPA0 (heterogeneous nuclear ribonucleoprotein A0)
- HNRNPA3 (heterogeneous nuclear ribonucleoprotein A3)
- HNRNPM (heterogeneous nuclear ribonucleoprotein M)
- INPPL1 (inositol polyphosphate phosphatase like 1)
- KIF5C (kinesin family member 5C)
- MAFG (MAF bZIP transcription factor G)
- MBD1 (methyl-CpG binding domain protein 1)
- MBD3 (methyl-CpG binding domain protein 3)
- MEAF6 (MYST/Esa1 associated factor 6)
- MPG (N-methylpurine DNA glycosylase)
- MSH2 (mutS homolog 2)
- MSH6 (mutS homolog 6)
- MTFR1L (mitochondrial fission regulator 1 like)
- MYO7A (myosin VIIA)
- NCAPD3 (non-SMC condensin II complex subunit D3)
- NCAPH2 (non-SMC condensin II complex subunit H2)
- NCBP2 (nuclear cap binding protein subunit 2)
- NFIB (nuclear factor I B)
- NIT1 (nitrilase 1)
- NONO (non-POU domain containing octamer binding)
- NSL1 (NSL1 component of MIS12 kinetochore complex)
- OR4K3 (olfactory receptor family 4 subfamily K member 3 (gene/pseudogene))
- PAK4 (p21 (RAC1) activated kinase 4)
- PHF6 (PHD finger protein 6)
- PHIP (PHIP subunit of CUL4-Ring ligase complex)
- PIN1 (peptidylprolyl cis/trans isomerase, NIMA-interacting 1)
- PIP4K2C (phosphatidylinositol-5-phosphate 4-kinase type 2 gamma)
- PMF1 (polyamine modulated factor 1)
- POGZ (pogo transposable element derived with ZNF domain)
- POLR1A (RNA polymerase I subunit A)
- PPM1G (protein phosphatase, Mg2+/Mn2+ dependent 1G)
- PPP2R5E (protein phosphatase 2 regulatory subunit B'epsilon)
- PRKRA (protein activator of interferon induced protein kinase EIF2AK2)
- PRPSAP1 (phosphoribosyl pyrophosphate synthetase associated protein 1)
- PSIP1 (PC4 and SRSF1 interacting protein 1)
- RAB4B (RAB4B, member RAS oncogene family)
- RAD21 (RAD21 cohesin complex component)
- RBM10 (RNA binding motif protein 10)
- RBM4B (RNA binding motif protein 4B)
- RCOR1 (REST corepressor 1)
- RPRD1A (regulation of nuclear pre-mRNA domain containing 1A)
- RPRD1B (regulation of nuclear pre-mRNA domain containing 1B)
- SCAF4 (SR-related CTD associated factor 4)
- SCPEP1 (serine carboxypeptidase 1)
- SCRIB (scribble planar cell polarity protein)
- SFPQ (splicing factor proline and glutamine rich)
- SH3GLB2 (SH3 domain containing GRB2 like, endophilin B2)
- SMARCB1 (SWI/SNF related BAF chromatin remodeling complex subunit B1)
- SMARCC2 (SWI/SNF related BAF chromatin remodeling complex subunit C2)
- SMARCE1 (SWI/SNF related BAF chromatin remodeling complex subunit E1)
- SMC1A (structural maintenance of chromosomes 1A)
- SMC3 (structural maintenance of chromosomes 3)
- SMC6 (structural maintenance of chromosomes 6)
- SMCHD1 (structural maintenance of chromosomes flexible hinge domain containing 1)
- STRN (striatin)
- STX17 (syntaxin 17)
- SUPT4H1 (SPT4 homolog, DSIF elongation factor subunit)
- SUPT5H (SPT5 homolog, DSIF elongation factor subunit)
- TAF4 (TATA-box binding protein associated factor 4)
- TAF5 (TATA-box binding protein associated factor 5)
- TARDBP (TAR DNA binding protein)
- TBCB (tubulin folding cofactor B)
- TUBB3 (tubulin beta 3 class III)
- UBQLN4 (ubiquilin 4)
- ZNF512 (zinc finger protein 512)

Lower abundance (99):
RSPRY1, EHD3, RABGGTB, RPL18A, ETFA, TRMT2A, RPL4, LGALS3, CD151, RREB1, RPL5, RAB11FIP5, TYSND1, RPL9, NAT10, RPL23A, ACE, SLC1A5, NOC4L, DAD1, IBA57, RFX5, AP1M1, PUS1, RPL7,
SSR1, ZNF512B, CAD, RPS9, SH3BP1, IKBKB, CHD3, FRA1C, TAP1, TFRC, AFP, MYBBP1A, IMPDH1, RPS13, TXNDC5, HSD17B7, PPCDC, SCO1, RPL15, RPL6, RPL28, IFT46, NOL8, MICAL2, POFUT1,
GNL2, KPNA3, AP3M1, RPS16, GSTK1, RPS26, PLA2G15, GNL3, RPL7A, UBASH3B, RPL34, CCDC51, C1QBP, RPL37A, RPL27, TAGLN2, IL1RAP, MXRA7, MOSPD2, WDR12, NOL9, ARL6IP1, EDRF1, DHRS11, RAB7A,
KPNA4, RPL18, NHSL3, COL6A3, RSL1D1, RPUSD2, RPL10A, ABR, FASTKD4, IFI16, RPL30, ARHGAP25, MYO1C, ITGA2, ABCC6, UBA5, TGFBR2, NLE1, ANXA2, CEPT1, PRMT1, ASB2, MAK16, CAPN5

Set: NCI-H345
cell line derived from Small Cell Lung Carcinoma Metastasis (Cell Model Passports, SIDM00719)
Link: https://cellmodelpassports.sanger.ac.uk/passports/SIDM00719
